# TLR1

Organism: Homo sapiens
Source: Harmonizome dataset Pathway Commons Protein-Protein Interactions
Set type: interacting protein
Association: protein-protein associations from low-throughput or high-throughput protein-protein interaction data
Measurement: association by data aggregation

toll-like receptor 1. The protein encoded by this gene is a member of the Toll-like receptor (TLR) family which plays a fundamental role in pathogen recognition and activation of innate immunity. TLRs are highly conserved from Drosophila to humans and share structural and functional similarities. They recognize pathogen-associated molecular patterns (PAMPs) that are expressed on infectious agents, and mediate the production of cytokines necessary for the development of effective immunity. The various TLRs exhibit different patterns of expression. This gene is ubiquitously expressed, and at higher levels than other TLR genes. Different length transcripts presumably resulting from use of alternative polyadenylation site, and/or from alternative splicing, have been noted for this gene. [provided by RefSeq, Jul 2008] (NCBI Entrez Gene Database, 7096)

Genes (13):
- IKBKG (inhibitor of nuclear factor kappa B kinase regulatory subunit gamma)
- TLR9 (toll like receptor 9)
- CHUK (component of inhibitor of nuclear factor kappa B kinase complex)
- IKBKB (inhibitor of nuclear factor kappa B kinase subunit beta)
- TLR5 (toll like receptor 5)
- HSPD1 (heat shock protein family D (Hsp60) member 1)
- TLR2 (toll like receptor 2)
- TRAP1 (TNF receptor associated protein 1)
- TLR4 (toll like receptor 4)
- TLR10 (toll like receptor 10)
- DHX36 (DEAH-box helicase 36)
- CD14 (CD14 molecule)
- HSP90B1 (heat shock protein 90 beta family member 1)

Link: http://www.ncbi.nlm.nih.gov/gene/7096
